# R5BR(WBbt:0004021)

Organism: Caenorhabditis elegans
Source: WormEnrichr library Anatomic Associations WormBase 2018
Set type: genes associated with an anatomical structure

Genes (32):
- arl-13 (ADP-ribosylation factor-like protein 13B)
- bbs-5 (BBSome complex member bbs-5)
- mab-20 (Semaphorin-2A)
- osm-12 (BBSome complex member bbs-7)
- pkd-2 (Polycystin-2)
- cwp-5 (Coexpressed With Polycystins)
- bbs-2 (BBSome complex member bbs-2)
- flp-17 (FMRF-Like Peptide)
- gly-2 (Alpha-1,6-mannosylglycoprotein 6-beta-N-acetylglucosaminyltransferase)
- ceh-13 (Homeobox protein ceh-13)
- che-2 (WD_REPEATS_REGION domain-containing protein)
- flp-5 (GAKFIRF-amide)
- che-13 (Intraflagellar transport protein che-13)
- atp-2 (ATP synthase subunit beta, mitochondrial)
- mec-6 (Mechanosensory abnormality protein 6)
- ldb-1 (LIM domain-binding protein 1;LIM interaction domain-containing protein)
- nphp-1 (Nephrocystin-1-like protein)
- osm-5 (Intraflagellar transport protein 88 homolog)
- mab-3 (Protein male abnormal 3)
- stam-1 (Signal transducing adapter molecule 1)
- unc-130 (Forkhead box protein unc-130)
- eat-20 (Abnormal pharyngeal pumping eat-20)
- osm-9 (Ion transport domain-containing protein)
- flp-6 (QQDSEVEREMM)
- klp-6 (Kinesin-like protein)
- nphp-4 (uncharacterized protein)
- bbs-8 (Tetratricopeptide repeat protein 8)
- bbs-1 (BBSome complex member BBS1)
- ins-2 (putative insulin-like peptide beta-type 2)
- sop-3 (Mediator complex subunit 1;Mediator of RNA polymerase II transcription subunit 1.1)
- arl-6 (ADP-ribosylation factor-like protein 6)
- lov-1 (Location of vulva defective 1)
